Kinase: GSK3A/Gsk3a
Species: Rattus norvegicus
Database: PTMsigDB
Category: kinase substrate sites curated by PhosphoSitePlus

Substrates and sites (7):
- Acly (ATP citrate lyase): T446; S450
- Creb1 (cAMP responsive element binding protein 1): S133; S129
- Dpysl2 (dihydropyrimidinase-like 2): T514; T509
- Dpysl3 (dihydropyrimidinase-like 3): T509
- Eif2b5 (eukaryotic translation initiation factor 2B subunit epsilon): S535
- Map2 (microtubule-associated protein 2): S136; S136; T1622; T1625; S136
- Pxn (paxillin): S126
